Organism: Homo sapiens
Source: DIANA-TarBase v9

Targets supported by PAR-CLIP (227):
ZNF644, ZC3H12C, SRCAP, RRP12, HOXC4, HDGF, TIMELESS, PSAT1, SRRM2, CDK1, ADIPOR1, CENPQ, ZNF460, DIMT1, PEF1, ZNF84, LSM11, POLDIP2, TPX2, FEM1A, TERF2IP, VKORC1L1, SERTAD4, RPL32, FOXC1,
KDM3A, SMARCA5, COPS2, TBC1D30, CPNE1, PLS3, MT-ND4, ELAVL1, WDR77, EDEM1, TUBB, GARRE1, COPS3, ILF3, KPNA3, PLEKHA7, HMGA1, PAN2, CCT4, FOXN2, H2AC13, CNIH4, WNK4, VCP, TENT4A,
SLC67A2, IGFBP3, ATP5F1C, TMBIM6, SPIN1, MIER3, HP1BP3, POMGNT1, DR1, SUGP2, METTL21A, DPYSL5, ANP32A, ZNF780B, NR1D2, KCTD15, XRCC5, DYRK2, NUCKS1, CCND1, EIF1, HOMER2, ATP6V0E1, CREBZF, ARL5B,
SP1, VIM, LSG1, AP1G2, GPR137B, PMAIP1, HNRNPUL1, FBXW7, FRS2, SHOX2, ZNF354B, AGO1, ZC3H13, IRF2BP2, C1QBP, SNRPA, GNAQ, PANX1, YWHAB, TIMP3, DICER1, RNF44, RPA1, RBM12, LINGO1,
KIF5B, ROBO2, ESD, ZNF267, ATXN1, C1orf21, LGALSL, NFE2L2, THUMPD3, B2M, LUC7L3, ARHGDIA, MSH6, GATA6, PER1, VIRMA, PSMB1, KLHL15, ZNF217, USP1, NFIA, UBAP1, FAM3C, GTF2A1, EPRS1,
NUP107, MIS12, UBB, UBE2E1, KIF1A, SLC3A2, PCBP1, NF1, WARS1, ZNF180, CALM1, NDC1, FUS, TMEM108, RPAP3, KLHDC3, AKAP11, NARS1, MAPRE2, RAB11FIP2, LCOR, LTAP1, CHERP, FBLL1, MDM2,
ZNF37A, RPL3, FAABTP, BTF3L4, FAF2, PERP, DNAJB9, PINK1, HMGB2, THOC7, FAM20B, AASDHPPT, SLC9A6, PFN2, MED13L, TRPS1, BLMH, UCHL1, KPNB1, TTC28, TMEM59, NOL12, RAP1A, ITPRID2, TFIP11,
CCT8, CBX8, OAZ1, ZNF346, PDLIM3, LAPTM4A, ACTN4, STRAP, CTTN, RBMX, VMP1, PPP1CC, AURKB, PTPN4, NR1H2, UBQLN1, CHD1, MSI2, PTCH1, PPP2R2A, IQCE, CLK2, ETNK1, NUFIP2, LMTK2,
ZNF431, CDC7, H1-4, GRAMD1A, CEMIP2, CCNB1, PLAG1, EEF2, C11orf58, PCNP, SRSF4, RBMS2, TMEM123, UCK2, PDE12, KLF10, TRAPPC13, PRKAR2B, SLC38A2, PPM1D, RBM38, KIF2A, UCK1, CBX3, RIF1,
TCF15, COL4A5

microRNA: hsa-miR-571
